microRNA set: intracellular steroid hormone receptor signaling pathway (GO:0030518)
Species: Mus musculus
Database: miEAA, GO Annotations indirect mature

microRNAs (18):
mmu-miR-466a-5p, mmu-miR-466p-5p, mmu-miR-503-5p, mmu-miR-146a-5p, mmu-miR-30e-5p, mmu-miR-758-3p, mmu-miR-466i-5p, mmu-miR-466c-5p, mmu-miR-1187, mmu-miR-466o-5p, mmu-miR-216a-5p, mmu-miR-125b-1-3p, mmu-miR-466b-5p, mmu-miR-466l-5p, mmu-miR-9-5p, mmu-miR-466k, mmu-miR-466e-5p, mmu-miR-466d-5p
